Serratia sp. FS14: curated Gene Ontology annotations
Source: UniProt-GOA
Evidence codes: IDA direct assay

pyridoxal binding (molecular function, GO:0070280)
- pigE (Aminotransferase PigE): enables, IDA PMID:24704447

transaminase activity (molecular function, GO:0008483)
- pigE: enables, IDA PMID:24704447

antibiotic biosynthetic process (biological process, GO:0017000)
- pigE: involved in, IDA PMID:24704447
